Organism: Homo sapiens
Source: miEAA, miRTarBase mature

microRNAs (39):
- hsa-miR-106a-5p
- hsa-miR-106b-5p
- hsa-miR-1224-3p
- hsa-miR-124-3p
- hsa-miR-150-5p
- hsa-miR-17-5p
- hsa-miR-20a-5p
- hsa-miR-20b-5p
- hsa-miR-223-3p
- hsa-miR-27a-5p
- hsa-miR-302a-3p
- hsa-miR-302b-3p
- hsa-miR-302c-3p
- hsa-miR-302d-3p
- hsa-miR-302e
- hsa-miR-372-3p
- hsa-miR-373-3p
- hsa-miR-378g
- hsa-miR-4731-5p
- hsa-miR-512-3p
- hsa-miR-519d-3p
- hsa-miR-520a-3p
- hsa-miR-520b-3p
- hsa-miR-520c-3p
- hsa-miR-520d-3p
- hsa-miR-520e-3p
- hsa-miR-520g-3p
- hsa-miR-520h
- hsa-miR-526b-3p
- hsa-miR-552-3p
- hsa-miR-5589-5p
- hsa-miR-562
- hsa-miR-5697
- hsa-miR-600
- hsa-miR-619-5p
- hsa-miR-640
- hsa-miR-6778-3p
- hsa-miR-6814-5p
- hsa-miR-93-5p

microRNA set: CYB5A
